mmu-miR-345-3p
Mus musculus, DIANA-TarBase v9

Targets supported by HITS-CLIP (86):
- Ahnak (AHNAK nucleoprotein)
- Ankrd12 (ankyrin repeat domain 12)
- Arhgef2 (Rho/Rac guanine nucleotide exchange factor 2)
- Arid4b (AT-rich interaction domain 4B)
- Arl4c (ADP-ribosylation factor-like 4C)
- Atf4 (activating transcription factor 4)
- Atp2b1 (ATPase, Ca++ transporting, plasma membrane 1)
- Atxn3 (ataxin 3)
- Aup1 (ancient ubiquitous protein 1)
- Brd10 (bromodomain containing 10)
- Btg1 (BTG anti-proliferation factor 1)
- Cadm1 (cell adhesion molecule 1)
- Caprin1 (cell cycle associated protein 1)
- Cltc (clathrin heavy chain)
- Cpsf3 (cleavage and polyadenylation specificity factor 3)
- Creb5 (cAMP responsive element binding protein 5)
- Ctsb (cathepsin B)
- Ddx3x (DEAD box helicase 3, X-linked)
- Dync1h1 (dynein cytoplasmic 1 heavy chain 1)
- Edc4 (enhancer of mRNA decapping 4)
- Eepd1 (endonuclease/exonuclease/phosphatase family domain containing 1)
- Epg5 (ectopic P-granules 5 autophagy tethering factor)
- Fmr1 (fragile X messenger ribonucleoprotein 1)
- Fndc3b (fibronectin type III domain containing 3B)
- Fnip1 (folliculin interacting protein 1)
- Fnip2 (folliculin interacting protein 2)
- Golph3 (golgi phosphoprotein 3)
- Hnrnpul1 (heterogeneous nuclear ribonucleoprotein U-like 1)
- Ilrun (inflammation and lipid regulator with UBA-like and NBR1-like domains)
- Immt (inner membrane protein, mitochondrial)
- Ino80 (INO80 complex subunit)
- Ireb2 (iron responsive element binding protein 2)
- Kdm4c (lysine (K)-specific demethylase 4C)
- Khdc4 (KH domain containing 4, pre-mRNA splicing factor)
- Lats1 (large tumor suppressor)
- Lpin2 (lipin 2)
- Lrif1 (ligand dependent nuclear receptor interacting factor 1)
- Lrrc58 (leucine rich repeat containing 58)
- Maea (macrophage erythroblast attacher)
- Map3k9 (mitogen-activated protein kinase kinase kinase 9)
- Marchf6 (membrane associated ring-CH-type finger 6)
- Mbnl2 (muscleblind like splicing factor 2)
- Mcm2 (minichromosome maintenance complex component 2)
- Mcm3 (minichromosome maintenance complex component 3)
- Mdn1 (midasin AAA ATPase 1)
- Med1 (mediator complex subunit 1)
- Mllt10 (myeloid/lymphoid or mixed-lineage leukemia; translocated to, 10)
- Mon2 (MON2 homolog, regulator of endosome to Golgi trafficking)
- Mpeg1 (macrophage expressed gene 1)
- Myo1e (myosin IE)
- Myo9a (myosin IXa)
- Nap1l1 (nucleosome assembly protein 1-like 1)
- Ncoa3 (nuclear receptor coactivator 3)
- Ncoa7 (nuclear receptor coactivator 7)
- Nfat5 (nuclear factor of activated T cells 5)
- Nipsnap3b (nipsnap homolog 3B)
- Nop58 (NOP58 ribonucleoprotein)
- Npepps (aminopeptidase puromycin sensitive)
- Nrdc (nardilysin convertase)
- Osbpl8 (oxysterol binding protein-like 8)
- Pnrc1 (proline-rich nuclear receptor coactivator 1)
- Ppp6r3 (protein phosphatase 6, regulatory subunit 3)
- Rab1a (RAB1A, member RAS oncogene family)
- Rab6a (RAB6A, member RAS oncogene family)
- Rab8b (RAB8B, member RAS oncogene family)
- Rabgap1 (RAB GTPase activating protein 1)
- Ralgapa2 (Ral GTPase activating protein, alpha subunit 2 (catalytic))
- Rasa1 (RAS p21 protein activator 1)
- Rnf213 (ring finger protein 213)
- Rnf38 (ring finger protein 38)
- Rps6ka5 (ribosomal protein S6 kinase A5)
- Rtn4 (reticulon 4)
- Setd5 (SET domain containing 5)
- Smg1 (SMG1 nonsense mediated mRNA decay associated PI3K related kinase)
- Sptan1 (spectrin alpha, non-erythrocytic 1)
- Srgap2 (SLIT-ROBO Rho GTPase activating protein 2)
- Supt16 (SPT16, facilitates chromatin remodeling subunit)
- Suz12 (SUZ12 polycomb repressive complex 2 subunit)
- Ticam1 (TIR domain containing adaptor molecule 1)
- Trim8 (tripartite motif-containing 8)
- Ttc27 (tetratricopeptide repeat domain 27)
- Vav3 (vav guanine nucleotide exchange factor 3)
- Wnk1 (WNK lysine deficient protein kinase 1)
- Zfp292 (zinc finger protein 292)
- Zfp367 (zinc finger protein 367)
- Zfp62 (zinc finger protein 62)

Targets supported by HITS-CLIP, qCLASH (1):
Hcfc1

Targets supported by qCLASH (2):
- Hcfc2 (host cell factor C2)
- Cep295 (centrosomal protein 295)
